Organism: Danio rerio
Source: Gene Ontology annotations
Aspect: molecular function
Evidence codes: IBA biological aspect of ancestor

Genes annotated directly (3):
- glra1 (glycine receptor, alpha 1): enables, IBA
- glra3 (glycine receptor, alpha 3): enables, IBA
- glra4a (glycine receptor, alpha 4a): enables, IBA

Further genes annotated to more specific terms (24):
- chrna1 (cholinergic receptor nicotinic alpha 1 subunit)
- chrna10a (cholinergic receptor, nicotinic, alpha 10a)
- chrna10b
- chrna11 (cholinergic receptor, nicotinic, alpha 11)
- chrna2b (cholinergic receptor nicotinic alpha 2b subunit)
- chrna3 (cholinergic receptor, nicotinic, alpha 3)
- chrna4a
- chrna8 (cholinergic receptor, nicotinic, alpha 8)
- chrna9a (cholinergic receptor, nicotinic, alpha 9a)
- chrna9b
- chrnb1l (cholinergic receptor, nicotinic, beta 1 (muscle) like)
- chrnb2 (cholinergic receptor, nicotinic, beta 2)
- chrnb4 (cholinergic receptor nicotinic beta 4 subunit)
- chrnb5a (cholinergic receptor, nicotinic, beta 5a)
- chrnb5b (cholinergic receptor, nicotinic, beta 5b)
- chrne (cholinergic receptor, nicotinic, epsilon)
- chrng (cholinergic receptor, nicotinic, gamma)
- glra4b (glycine receptor, alpha 4b)
- glrba (glycine receptor, beta a)
- p2rx3a (purinergic receptor P2X, ligand-gated ion channel, 3a)
- p2rx3b (purinergic receptor P2X, ligand-gated ion channel, 3b)
- p2rx4a (purinergic receptor P2X, ligand-gated ion channel, 4a)
- p2rx5 (purinergic receptor P2X, ligand-gated ion channel, 5)
- p2rx8 (purinergic receptor P2X, ligand-gated ion channel, 8)

GO term: excitatory extracellular ligand-gated monoatomic ion channel activity
Enables the transmembrane transfer of an ion by a channel that opens when a specific extracellular ligand has been bound by the channel complex or one of its constituent parts, where channel opening contributes to an increase in membrane potential.
Identifier: GO:0005231
Parent terms: is a extracellular ligand-gated monoatomic ion channel activity
Child terms with annotated genes: extracellularly ATP-gated monoatomic cation channel activity (5); extracellularly glycine-gated ion channel activity (5); acetylcholine-gated monoatomic cation-selective channel activity (17)
